GO term: ATP-dependent activity, acting on RNA
Species: Schizosaccharomyces pombe
Database: Gene Ontology annotations
Description: Catalysis of the reaction: ATP + H2O = ADP + phosphate; this reaction requires the presence of RNA, and it drives another reaction.
Identifier: GO:0008186
Synonyms: ATPase activity, acting on RNA; ATPase, acting on RNA; RNA-dependent adenosinetriphosphatase activity; RNA-dependent ATPase activity
Parent terms: is a ATP-dependent activity
Child terms with annotated genes: RNA helicase activity (44); DNA/RNA helicase activity (5)
Aspect: molecular function
Evidence codes: IEA electronic annotation

Genes annotated directly (1):
- prp16 (ATP-dependent RNA helicase Prp16): enables, IEA

Further genes annotated to more specific terms (47):
- brr2 (U5 snRNP complex subunit Brr2)
- cdc28 (ATP-dependent RNA helicase Cdc28)
- dbl8 (ATP-dependent RNA helicase Dbl8)
- dbp10 (ATP-dependent RNA helicase Dbp10)
- dbp2 (DEAD-box ATP-dependent RNA helicase DBP2)
- dbp3 (RNA-dependent ATPase DBP3)
- dbp5 (ATP-dependent RNA helicase Dbp5)
- dbp6 (ATP-dependent RNA helicase Dbp6)
- dbp7 (ATP-dependent RNA helicase Dbp7)
- dbp8 (ATP-dependent RNA helicase Dbp8)
- dbp9 (ATP-dependent RNA helicase Dbp9)
- ddx27 (ATP-dependent RNA helicase DDX27)
- dhx29 (ATP-dependent RNA/DNA helicase)
- dhx37 (ATP-dependent RNA helicase Dhr1)
- fal1 (ATP-dependent RNA helicase)
- gih35 (ATP-dependent RNA helicase)
- has1 (ATP-dependent RNA helicase Has1)
- hca4 (ATP-dependent RNA helicase Hca4)
- hrr1 (helicase Hrr1)
- mak5 (ATP-dependent RNA helicase Mak5)
- mcm4 (MCM DNA helicase complex subunit Mcm4)
- mcm6 (MCM DNA helicase complex subunit Mcm6)
- mcm7 (DNA replication licensing factor Mcm7)
- mrh5 (RNA helicase)
- mss116 (ATP-dependent RNA helicase Mss116)
- mtl1 (exosome RNA helicase subunit Mtl1)
- mtr4 (TRAMP complex ATP-dependent RNA helicase subunit Mtr4)
- pfh1 (DNA repair and recombination protein)
- prh1 (ATP-dependent RNA helicase Prh1)
- prp11 (ATP-dependent RNA helicase Prp11)
- prp22 (ATP-dependent RNA helicase, spliceosomal Prp22)
- prp28 (U5 snRNP-associated protein Prp28)
- prp43 (ATP-dependent RNA helicase Prp43)
- rok1 (ATP-dependent RNA helicase Rok1)
- rpm2 (ATP-dependent RNA helicase Rpm2)
- rqt2 (ATP-dependent RNA helicase)
- rrp3 (ATP-dependent RNA helicase Rrp3)
- sen1 (helicase Sen1)
- ski2 (Ski complex RNA helicase Ski2)
- spb4 (ATP-dependent RNA helicase Spb4)
- SPOM_SPAC694.02 (DDL60-like DEAD/DEAH box helicase)
- ste13 (DExD/H-box ATP-dependent RNA helicase DHH1)
- sum3 (translation initiation RNA helicase Sum3)
- tif1 (translation initiation factor eIF4A Tif1)
- uap56 (TREX complex subunit, ATP-dependent RNA helicase Uap56)
- ucp12 (ATP-dependent RNA helicase Ucp12)
- upf1 (ATP-dependent RNA helicase Upf1)
